GO Biological Process 2026
Organism: Homo sapiens
Source: Enrichr
Each entry lists genes annotated to a Gene Ontology biological process.

PEX13, PEX14, PEX39, PEX5, PEX5L (Protein Import Into Peroxisome Matrix, Docking (GO:0016560))
PEX1, PEX10, PEX12, PEX2, PEX26, PEX5, PEX6, USP9X (Protein Import Into Peroxisome Matrix, Receptor Recycling (GO:0016562))
PEX10, PEX12, PEX14, PEX2, PEX5 (Protein Import Into Peroxisome Matrix, Substrate Release (GO:0044721))
PEX13, PEX14, PEX5, PEX5L, PEX6 (Protein Import Into Peroxisome Matrix, Translocation (GO:0016561))
PEX16, PEX19, PEX3, PEX5, RAB8B (Protein Import Into Peroxisome Membrane (GO:0045046))
BCS1L, COX18, MAIP1, OXA1L, TMEM126A (Protein Insertion Into Mitochondrial Inner Membrane From Matrix (GO:0032979))
ARL5A, ARL5B, ARL5C, RAB41, RAB6A, RAB6B, RAB6C, RAB6D (Protein Localization to Golgi Membrane (GO:1903292))
ANK3, CNTN2, CNTNAP1, CNTNAP2, EPB41L3, PRICKLE2 (Protein Localization to Axon (GO:0099612))
DCP1A, DDX1, DDX3X, DHX9, PAK1, SSB, TIA1, YBX1 (Protein Localization to Cytoplasmic Stress Granule (GO:1903608))
ACVR2B, ACVRL1, BMPR2, PDGFRA, PDGFRB (Retina Vasculature Development in Camera-Type Eye (GO:0061298))
BCAP29, BCAP31, GBF1, LRRK2, MIA2, MIA3, SEC16A, SEC16B (Protein Localization to Endoplasmic Reticulum Exit Site (GO:0070973))
CAV1, CYP46A1, FLOT2, MYADM, NEGR1, RFTN1, ZDHHC2 (Protein Localization to Membrane Raft (GO:1903044))
ACE2, AGT, CAV1, CNTNAP2, IRX3, TBX5 (Positive Regulation of Gap Junction Assembly (GO:1903598))
ATP1B1, CAV1, FLOT2, MYADM, NEGR1 (Protein Localization to Plasma Membrane Raft (GO:0044860))
DLG2, HSPB1, KIF5A, KIF5B, KIF5C, MAP1A, MAPK8IP3, RAB27B (Protein Localization to Presynapse (GO:1905383))
BASP1, CD24, KLF15, PROM1, PTPRO, WT1 (Glomerular Epithelial Cell Differentiation (GO:0072311))
HDAC6, NOXA1, NOXO1, RAC1, RAC2 (Regulation of Hydrogen Peroxide Metabolic Process (GO:0010310))
FN3K, MSRA, MSRB1, MSRB2, MSRB3, PARK7, PCMT1 (Protein Repair (GO:0030091))
GPAA1, KDELR1, KDELR2, KDELR3, OS9, PDIA2, RER1 (Protein Retention in ER Lumen (GO:0006621))
ADRA1A, GBA1, NPS, SCN5A, TRPM4 (Positive Regulation of Action Potential (GO:0045760))
CLU, HSPA8, IRGM, LAMP2, SMURF1, SQSTM1 (Protein Targeting to Vacuole Involved in Autophagy (GO:0071211))
APPL2, BMP8A, OMA1, SCT, SCTR, SORL1 (Diet Induced Thermogenesis (GO:0002024))
GCC2, RAB7B, SGSM2, SNX12, SNX3 (Late Endosome to Golgi Transport (GO:0034499))
ANGPT1, OCLN, SH3GL2, TJP1, TJP2, TJP3, VEGFA (Regulation of Blood-Brain Barrier Permeability (GO:1905603))
CMTR1, CMTR2, NCBP1, RAMAC, RAMACL, RNGTT, RNMT (7-Methylguanosine RNA Capping (GO:0009452))
ALDOB, ATP6V1B1, PIP4P1, TM9SF4, TMEM9, VMA21 (Proton-transporting V-type ATPase Complex Assembly (GO:0070070))
ALAD, ALAS2, CPOX, HMBS, UROD, UROS (Protoporphyrinogen IX Biosynthetic Process (GO:0006782))
ALAD, ALAS2, CPOX, FECH, HMBS, UROD, UROS (Protoporphyrinogen IX Metabolic Process (GO:0046501))
CYP26B1, DLL1, GLI2, HOXA9, HOXB9, HOXC9, HOXD9, SIX3 (Proximal/distal Pattern Formation (GO:0009954))
ATF2, GATA6, MEGF10, MEIS2, SOX15 (Positive Regulation of Myoblast Proliferation (GO:2000288))
DHFR, GCH1, MTHFS, PTS, QDPR, SPR (Pteridine-containing Compound Biosynthetic Process (GO:0042559))
GART, GMPS, PAICS, PRPS1, QNG1, SHMT1 (Purine Nucleobase Biosynthetic Process (GO:0009113))
ADK, DPYD, GMPS, HPRT1, PAICS, PRPS1, SHMT1, TTR (Purine Nucleobase Metabolic Process (GO:0006144))
ADA, APRT, HPRT1, PRTFDC1, QNG1 (Purine Nucleobase Salvage (GO:0043096))
SLC28A1, SLC28A2, SLC28A3, SLC29A1, SLC29A2, SLC29A3 (Purine Nucleobase Transmembrane Transport (GO:1904823))
DGUOK, MACROD1, MACROD2, NUDT1, OARD1 (Purine Nucleoside Metabolic Process (GO:0042278))
ABCC11, ABCC5, SLC25A23, SLC25A24, SLC25A5 (Purine Nucleotide Transport (GO:0015865))
EPO, EPOR, JAK2, KIT, MT1X, MT2A, RHEX, STAT5B (Cellular Response to Erythropoietin (GO:0036018))
ADA, ADA2, HPRT1, MAPDA, PGM2 (Purine Ribonucleoside Biosynthetic Process (GO:0046129))
ADA, ADA2, ENPP4, MAPDA, PNP, XDH (Purine Ribonucleoside Catabolic Process (GO:0046130))
